Postaxial Polydactyly, Type A10
Homo sapiens, Rat Genome Database disease ontology annotations

Identifier: DOID:9003540
Synonyms: KIAA0825-RELATED CONDITION; PAPA10
Parent terms: is a Postaxial Polydactyly
Evidence codes: IAGP association of genotype and phenotype

Genes annotated directly (1):
- KIAA0825 (KIAA0825): IAGP from ClinVar; IAGP from OMIM; IAGP from ClinVar PMID:25741868; 1 more
